Gene list: vital
Species: Homo sapiens
Database: Harmonizome dataset GeneRIF Biological Term Annotations
Set type: biological term
Association: gene-biological term associations from literature-supported statements describing functions of genes
Measurement: association by literature curation

Genes (160):
ABCC1, ACTB, AKR1C3, ANKRD18A, APPL1, ARFGEF1, ATM, AVP, BCL2L11, BIRC5, BMI1, BMPR2, BRIP1, BTNL2, C2, CAT, CCL18, CCL3, CCN2, CDK11B, CDKN1A, CDKN2AIP, CDSN, CFTR, CHMP4B,
CISH, CLIC2, CLSPN, COL18A1, COPS5, CPSF6, CRYAA, CRYAB, CUL4A, CXADR, CXCL10, CXCL8, CYP2E1, DMBT1, DNAJB12, DNAJC24, DPP10, ENPP1, EP300, EPHA2, EPHB4, EPHX2, ERBB4, ERCC2, FAM3B,
FLII, FLT1, FOXO1, FOXP3, FZD4, GCK, GGA2, GJA8, GJD2, GPSM2, GSK3B, GSTM1, GSTT1, GZMB, HAS2, HBEGF, HDAC1, HDAC2, HIF1A, HMGB1, HMOX1, HOTAIR, HTT, ICOS, IGF1,
IGFBP3, IGHE, IL2, INSC, IRS2, ITSN2, KCNJ2, KLF1, MAGEA1, MAPK1, MAPK14, MAPK3, MDM2, MELTF, MIR146A, MIR200B, MIR96, MKI67, MLH1, MMP14, MMP2, MMP9, MSH2, MTHFR, MUTYH,
MYC, NBN, NDRG1, NF2, NPPB, NR5A2, PDGFB, PDGFRB, PELP1, PHB1, PLEK, POSTN, PPARD, PPARG, PRELID1, PTEN, PTGS2, PXN, RAC1, RAD9A, RAP1A, RASD2, RASSF1, RASSF2, RECQL,
RHOA, RUNX1, SERPING1, SFTPD, SHC1, SIRT1, SLC15A2, SLC23A2, SNCA, SOD1, SOD2, SOD3, ST14, STX4, TCF7L2, TCP1, TEAD4, TERT, TGFB1, TLR2, TLR3, TLR6, TNFRSF4, TNFRSF6B, TP53,
TP53BP1, TRAF6, TRIM5, TRPM6, TRPM7, TWIST1, UTS2, VEGFA, WNT3A, WT1
